Organism: Homo sapiens
Source: DSigDB
Evidence: ChEMBL activity

Targets (1):
- CYP3A4 (cytochrome P450 family 3 subfamily A member 4): Potency 1258.9 nM

Compound: 4-Hexylresorcinol
